# early-onset vitamin B6-dependent epilepsy 1

Organism: Xenopus laevis
Source: Alliance of Genome Resources disease annotations
Evidence codes: IEA electronic annotation

A pyridoxine-dependent epilepsy that has material basis in homozygous or compound heterozygous mutation in the PLPBP gene on chromosome 8p11.23.

Associated genes (1):
- plpbp.L (pyridoxal phosphate binding protein L homeolog): implicated via orthology, IEA based on PLPBP (Hsa)

Identifier: DOID:0080769
Synonyms: EPEO1; EPILEPSY, EARLY-ONSET, 1, VITAMIN B6-DEPENDENT; EPVB6D; PDE-PLPBP; PLPBP-RELATED CONDITION
Parent terms: is a pyridoxine-dependent epilepsy
